Organism: Homo sapiens
Source: Enrichr library Rare Diseases AutoRIF Gene Lists
Set type: genes associated with a disease
Resource: https://amp.pharm.mssm.edu/geneshot/

Genes (100):
ABO, ACP1, AFP, AGA, AIG1, ANG, APP, BAD, BCR, BOLL, C2, C3, C5, C9, CA2, CABP1, CAD, CAPS, CASP1, CASP3, CCL17, CCL2, CCL20, CCL22, CCL3,
CD4, CD59, CFP, CHAD, CIC, CIT, CPE, CRP, CXCL2, DENND2B, FES, FST, G6PD, GAL, GPI, HAL, HLA-A, HLA-DQB1, HP, ICAM1, IL10, IL13, IL17A, IL17C, IL18,
IL6, INS, ITCH, JDP2, KIN, KIT, LAT, MAK, MAL, MARS1, MBP, MCC, MIF, MIP, MLN, MPO, MUC2, MYC, MYD88, NLRP3, NOS2, OSCAR, PALM, PAM, PCNA,
PI3, PIP, POLE, POR, PTGS2, RAD51, RAG2, RAN, REN, RHO, RHOA, SMS, SRC, SRI, ST14, ST7, STAR, STAT3, STS, TANK, TLR2, TLR4, TNF, TTPA, TUB

Gene set: Amebiasis
